Organism: Homo sapiens
Source: Probes & Drugs

Targets (4):
- PLG (plasminogen): biochemical pActivity 4.21
- PRSS1 (serine protease 1): biochemical pActivity 4.82
- PLAU (plasminogen activator, urokinase): biochemical pActivity 4.39
- F2 (coagulation factor II, thrombin): biochemical pActivity 4.26

Compound: PD180701
